# ascending colon cancer

Organism: Drosophila melanogaster
Source: Alliance of Genome Resources disease annotations
Evidence codes: IEA electronic annotation

Associated genes (1):
- PolE1 (DNA polymerase epsilon subunit 1): implicated via orthology, IEA based on POLE (Hsa)

Identifier: DOID:218
Synonyms: Ca ascending colon; malignant neoplasm of right colon; malignant tumor of ascending colon
Parent terms: is a colon cancer
